# GALNT1

Organism: Homo sapiens
Source: miEAA, NPInter mature

microRNAs (68):
hsa-miR-10a-3p hsa-miR-10b-3p hsa-miR-1183 hsa-miR-124-3p hsa-miR-1276 hsa-miR-128-3p hsa-miR-129-2-3p hsa-miR-130b-3p hsa-miR-1323 hsa-miR-136-3p hsa-miR-138-1-3p hsa-miR-146b-3p hsa-miR-148b-3p hsa-miR-16-1-3p hsa-miR-204-5p hsa-miR-2053 hsa-miR-219a-1-3p hsa-miR-219a-2-3p hsa-miR-302b-3p hsa-miR-302d-3p hsa-miR-30a-3p hsa-miR-30b-3p hsa-miR-30c-1-3p hsa-miR-30d-3p hsa-miR-30e-3p
hsa-miR-3154 hsa-miR-3168 hsa-miR-3182 hsa-miR-335-3p hsa-miR-339-3p hsa-miR-376a-3p hsa-miR-376b-3p hsa-miR-410-3p hsa-miR-4282 hsa-miR-4289 hsa-miR-4302 hsa-miR-4307 hsa-miR-4328 hsa-miR-452-3p hsa-miR-455-3p hsa-miR-495-3p hsa-miR-501-3p hsa-miR-504-5p hsa-miR-506-3p hsa-miR-513a-3p hsa-miR-514a-3p hsa-miR-539-5p hsa-miR-542-3p hsa-miR-548a-3p hsa-miR-548e-3p
hsa-miR-548f-3p hsa-miR-548g-3p hsa-miR-548o-3p hsa-miR-548u hsa-miR-548x-3p hsa-miR-5688 hsa-miR-578 hsa-miR-587 hsa-miR-625-3p hsa-miR-630 hsa-miR-643 hsa-miR-648 hsa-miR-653-5p hsa-miR-7-1-3p hsa-miR-7-2-3p hsa-miR-889-3p hsa-miR-942-5p hsa-miR-96-3p
